1-alkenyl-2-acylglycerol choline phosphotransferase activity
Xenopus laevis, Gene Ontology annotations

Catalysis of the reaction: 1-alkenyl-2-acylglycerol + CDP-choline = plasmenylcholine + CMP.

Identifier: GO:0047359
Parent terms: is a phosphotransferase activity, for other substituted phosphate groups
Aspect: molecular function
Evidence codes: IEA electronic annotation

Genes annotated directly (1):
- cept1.S (choline/ethanolamine phosphotransferase 1 S homeolog): enables, IEA
